Organism: Homo sapiens
Source: Harmonizome dataset GO Cellular Component Annotations 2015
Set type: cellular component

Genes (1):
CRCP

Gene list: dna polymerase iii complex
The DNA polymerase III holoenzyme is a complex that contains 10 different types of subunits. These subunits are organized into 3 functionally essential sub-assemblies: the pol III core, the beta sliding clamp processivity factor and the clamp-loading complex. The pol III core carries out the polymerase and the 3'-5' exonuclease proofreading activities. The polymerase is tethered to the template via the sliding clamp processivity factor. The clamp-loading complex assembles the beta processivity factor onto the primer template and plays a central role in the organization and communication at the replication fork. (Gene Ontology, GO_0009360)
Link: http://amigo.geneontology.org/amigo/term/GO:0009360
